absent stapedial artery
Mus musculus, Mouse Genome Informatics, Mammalian Phenotype annotations of single-gene genotypes

absence of the small artery that passes through the ring of the stapes

Identifier: MP:0004666
Parent terms: is a abnormal stapedial artery morphology

Genes whose perturbation gives this phenotype (17):
- Six1 (sine oculis-related homeobox 1): Six1<tm1Mair>/Six1<+> PMID:12874121
- Morc2a (microrchidia 2A): Morc2a<em1(IMPC)Wtsi>/Morc2a<em1(IMPC)Wtsi>
- Dlx2 (distal-less homeobox 2): Dlx2<tm1Jlr>/Dlx2<tm1Jlr> PMID:9187081
- Polb (polymerase (DNA directed), beta): Polb<tm1a(KOMP)Wtsi>/Polb<tm1a(KOMP)Wtsi>
- Actn4 (actinin alpha 4): Actn4<tm1a(EUCOMM)Wtsi>/Actn4<tm1a(EUCOMM)Wtsi>
- Adcy9 (adenylate cyclase 9): Adcy9<tm1b(EUCOMM)Wtsi>/Adcy9<tm1b(EUCOMM)Wtsi>
- Adamts3 (ADAM metallopeptidase with thrombospondin type 1 motif 3): Adamts3<tm1b(KOMP)Wtsi>/Adamts3<tm1b(KOMP)Wtsi>
- Dlx1 (distal-less homeobox 1): Dlx1<tm1Jlr>/Dlx1<tm1Jlr> PMID:9187081
- Nxn (nucleoredoxin): Nxn<tm1b(EUCOMM)Wtsi>/Nxn<tm1b(EUCOMM)Wtsi>
- H13 (histocompatibility 13): H13<tm1b(KOMP)Wtsi>/H13<tm1b(KOMP)Wtsi>
- Nsun2 (NOL1/NOP2/Sun domain family member 2): Nsun2<tm1a(EUCOMM)Wtsi>/Nsun2<tm1a(EUCOMM)Wtsi>
- Hoxa2 (homeobox A2): Hoxa2<tm1(tetO)Mllo>/Hoxa2<tm1(tetO)Mllo> PMID:11578867
- Gas2l2 (growth arrest-specific 2 like 2): Gas2l2<tm1a(KOMP)Wtsi>/Gas2l2<tm1a(KOMP)Wtsi>
- Pax8 (paired box 8): Pax8<tm1Pgr>/Pax8<tm1Pgr> PMID:14981357
- Sh3pxd2a (SH3 and PX domains 2A): Sh3pxd2a<tm1b(EUCOMM)Wtsi>/Sh3pxd2a<tm1b(EUCOMM)Wtsi>
- Traf6 (TNF receptor-associated factor 6): Traf6<tm2a(EUCOMM)Wtsi>/Traf6<tm2a(EUCOMM)Wtsi>
- Psph (phosphoserine phosphatase): Psph<tm1a(EUCOMM)Hmgu>/Psph<tm1a(EUCOMM)Hmgu>
